# PAN complex

Organism: Gallus gallus
Source: Gene Ontology annotations
Aspect: cellular component
Evidence codes: IBA biological aspect of ancestor; IEA electronic annotation; ISS sequence or structural similarity

A complex that possesses poly(A)-specific ribonuclease activity; catalyzes the message-specific shortening of mRNA poly(A) tails. Contains at least two subunits, known as Pan2p and Pan3p in Saccharomyces.

Genes annotated directly (2):
- PAN2 (PAN2 poly(A) specific ribonuclease subunit): part of, IEA; ISS; IBA
- PAN3 (poly(A) specific ribonuclease subunit PAN3): part of, IEA; IBA

Identifier: GO:0031251
Synonyms: poly(A) nuclease complex
Parent terms: is a exoribonuclease complex; part of cytoplasm
